# Sec62/Sec63 complex

Organism: Mus musculus
Source: Gene Ontology annotations
Aspect: cellular component
Evidence codes: IBA biological aspect of ancestor

A protein complex involved in the posttranslational targeting of proteins to the ER. In yeast, it is a tetrameric complex consisting of Sec62p, Sec63p, Sec71p and Sec72p.

Genes annotated directly (1):
- Sec63 (SEC63 homolog, protein translocation regulator): part of, IBA

Identifier: GO:0031207
Synonyms: ER protein translocation subcomplex; Sec62/63 complex
Parent terms: is a membrane protein complex; is a endoplasmic reticulum protein-containing complex; part of endoplasmic reticulum Sec complex
